Organism: Homo sapiens
Source: Harmonizome dataset GeneRIF Biological Term Annotations
Set type: biological term
Association: gene-biological term associations from literature-supported statements describing functions of genes
Measurement: association by literature curation

Genes (10):
- CALCA (calcitonin related polypeptide alpha)
- CD14 (CD14 molecule)
- CTLA4 (cytotoxic T-lymphocyte associated protein 4)
- CYP2D6 (cytochrome P450 family 2 subfamily D member 6 (gene/pseudogene))
- HLA-G (major histocompatibility complex, class I, G)
- PLA2G2A (phospholipase A2 group IIA)
- SOCS1 (suppressor of cytokine signaling 1)
- SOCS3 (suppressor of cytokine signaling 3)
- TAC1 (tachykinin precursor 1)
- VIP (vasoactive intestinal peptide)

Gene list: perennial
